# phosphatidylglycerol biosynthetic process

Organism: Saccharomyces cerevisiae S288C
Source: Gene Ontology annotations
Aspect: biological process
Evidence codes: IEA electronic annotation

The chemical reactions and pathways resulting in the formation of phosphatidylglycerols, any of a class of phospholipids in which the phosphatidyl group is esterified to the hydroxyl group of glycerol.

Genes annotated directly (2):
- GEP4 (phosphatidylglycerophosphatase): involved in, IEA
- PGS1 (CDP-diacylglycerol--glycerol-3-phosphate 3-phosphatidyltransferase): involved in, IEA

Further genes annotated to more specific terms (2):
CRD1, TAM41

Identifier: GO:0006655
Synonyms: phosphatidylglycerol anabolism; phosphatidylglycerol biosynthesis; phosphatidylglycerol formation; phosphatidylglycerol synthesis
Parent terms: is a phosphatidylglycerol metabolic process; is a glycerophospholipid biosynthetic process
Child terms with annotated genes: cardiolipin biosynthetic process (4)
